Organism: Caenorhabditis elegans
Source: Gene Ontology annotations
Aspect: molecular function
Evidence codes: IDA direct assay

Genes annotated directly (1):
- pot-2 (Protection of telomeres homolog 2): enables, IDA (part of telomere maintenance; occurs in chromosome, telomeric region) PMID:18329362

GO term: G-rich strand telomeric DNA binding
Binding to G-rich, single-stranded, telomere-associated DNA.
Identifier: GO:0098505
Parent terms: is a single-stranded telomeric DNA binding
